Organism: Macaca mulatta
Source: Gene Ontology annotations
Aspect: biological process
Evidence codes: IBA biological aspect of ancestor; IEA electronic annotation

Genes annotated directly (2):
- BRIP1 (BRCA1 interacting helicase 1): involved in, IBA
- LOC716070: involved in, IBA

Genes annotated directly: involved in, IEA (7):
- BRCA2 (BRCA2 DNA repair associated)
- BRME1
- FIGNL1 (fidgetin like 1)
- FIRRM (FIGNL1 interacting regulator of recombination and mitosis)
- HSF2BP (heat shock transcription factor 2 binding protein)
- RAD51 (RAD51 recombinase)
- SWSAP1 (SWIM-type zinc finger 7 associated protein 1)

GO term: double-strand break repair involved in meiotic recombination
The repair of double-strand breaks in DNA via homologous and nonhomologous mechanisms to reform a continuous DNA helix that contributes to reciprocal meiotic recombination.
Identifier: GO:1990918
Parent terms: is a double-strand break repair; is a meiotic cell cycle process; part of reciprocal meiotic recombination
